# CD8+ T cell, Blood, Nasopharyngeal Cancer

Organism: Homo sapiens
Source: CellMarker 2.0
Tissue: Blood
Condition: Nasopharyngeal Cancer

Marker genes (3):
- CD3D (CD3 delta subunit of T-cell receptor complex): experiment (PMID 33531485)
- PTPRC (protein tyrosine phosphatase receptor type C): experiment (PMID 33531485)
- CD8A (CD8 subunit alpha): experiment (PMID 33531485)

Cell Ontology: CL:0000625
Papers: Tumour heterogeneity and intercellular networks of nasopharyngeal carcinoma at single cell resolution. Nature communications 2021 (PMID 33531485)
